Organism: Homo sapiens
Source: Harmonizome dataset GO Biological Process Annotations 2023
Set type: biological process
Association: gene-biological process associations from curated gene annotations
Measurement: association by literature curation

Genes (8):
- AGER (advanced glycosylation end-product specific receptor)
- HMGB1 (high mobility group box 1)
- LGALS1 (galectin 1)
- LGALS3 (galectin 3)
- LGALS9 (galectin 9)
- NCKAP1L (NCK associated protein 1 like)
- PRKDC (protein kinase, DNA-activated, catalytic subunit)
- XRCC6 (X-ray repair cross complementing 6)

Gene list: positive regulation of leukocyte differentiation
Any process that activates or increases the frequency, rate or extent of leukocyte differentiation. (Gene Ontology, GO_1902107)
Link: http://amigo.geneontology.org/amigo/term/GO_1902107
